GO term: apolipoprotein A-I receptor activity
Species: Macaca mulatta
Database: Gene Ontology annotations
Description: Combining with an apolipoprotein A-I receptor ligand and transmitting the signal from one side of the membrane to the other to initiate a change in cell activity.
Identifier: GO:0034188
Parent terms: is a transmembrane signaling receptor activity; is a apolipoprotein receptor activity
Aspect: molecular function
Evidence codes: IBA biological aspect of ancestor; IEA electronic annotation

Genes annotated directly (2):
- ABCA1 (ATP binding cassette subfamily A member 1): enables, IEA
- ABCA7 (ATP binding cassette subfamily A member 7): enables, IBA; IEA
